Exc L5 THEMIS VILL - Brain
Homo sapiens, Enrichr library HuBMAP ASCTplusB augmented 2022

Set type: marker genes of a cell type
Resource: https://hubmapconsortium.github.io/ccf-asct-reporter/

Genes (103):
- NRP2 (neuropilin 2)
- MLEC (malectin)
- JAG1 (jagged canonical Notch ligand 1)
- CAPN2 (calpain 2)
- F2R (coagulation factor II thrombin receptor)
- FKBP9 (FKBP prolyl isomerase 9)
- GLI2 (GLI family zinc finger 2)
- DLG5 (discs large MAGUK scaffold protein 5)
- HIP1 (huntingtin interacting protein 1)
- FKBP10 (FKBP prolyl isomerase 10)
- CHST3 (carbohydrate sulfotransferase 3)
- TRIM45 (tripartite motif containing 45)
- KIRREL1 (kirre like nephrin family adhesion molecule 1)
- ZNF217 (zinc finger protein 217)
- TRAF4 (TNF receptor associated factor 4)
- GLIS3 (GLIS family zinc finger 3)
- TEAD1 (TEA domain transcription factor 1)
- IGF2R (insulin like growth factor 2 receptor)
- LTBP1 (latent transforming growth factor beta binding protein 1)
- SERINC5 (serine incorporator 5)
- ADAMTS12 (ADAM metallopeptidase with thrombospondin type 1 motif 12)
- CARHSP1 (calcium regulated heat stable protein 1)
- THBS3 (thrombospondin 3)
- NCAPD2 (non-SMC condensin I complex subunit D2)
- NES (nestin)
- TNFRSF19 (TNF receptor superfamily member 19)
- TSPAN6 (tetraspanin 6)
- DACH1 (dachshund family transcription factor 1)
- BOC (BOC cell adhesion associated, oncogene regulated)
- HAS2 (hyaluronan synthase 2)
- SLC25A13 (solute carrier family 25 member 13)
- SH3BP4 (SH3 domain binding protein 4)
- POFUT1 (protein O-fucosyltransferase 1)
- TICRR (TOPBP1 interacting checkpoint and replication regulator)
- TNC (tenascin C)
- SVIL (supervillin)
- PTGFRN (prostaglandin F2 receptor inhibitor)
- GEM (GTP binding protein overexpressed in skeletal muscle)
- CDCA7L (cell division cycle associated 7 like)
- FNDC3B (fibronectin type III domain containing 3B)
- KIF7 (kinesin family member 7)
- PTK7 (protein tyrosine kinase 7 (inactive))
- ENAH (ENAH actin regulator)
- FLNA (filamin A)
- TRIM24 (tripartite motif containing 24)
- PRRC1 (proline rich coiled-coil 1)
- SEPTIN10 (septin 10)
- ANO6 (anoctamin 6)
- ADAM19 (ADAM metallopeptidase domain 19)
- MICALL1 (MICAL like 1)
- COL4A2 (collagen type IV alpha 2 chain)
- FAT1 (FAT atypical cadherin 1)
- HDAC1 (histone deacetylase 1)
- NCAPG2 (non-SMC condensin II complex subunit G2)
- ADAM12 (ADAM metallopeptidase domain 12)
- CHD4 (chromodomain helicase DNA binding protein 4)
- NUP205 (nucleoporin 205)
- GLI3 (GLI family zinc finger 3)
- IDH1 (isocitrate dehydrogenase (NADP(+)) 1)
- TEAD3 (TEA domain transcription factor 3)
- SGPL1 (sphingosine-1-phosphate lyase 1)
- MRC2 (mannose receptor C-type 2)
- CORO1C (coronin 1C)
- CENPN (centromere protein N)
- SUCO (SUN domain containing ossification factor)
- ERI1 (exoribonuclease 1)
- TCF12 (transcription factor 12)
- ADGRA3 (adhesion G protein-coupled receptor A3)
- TTC23 (tetratricopeptide repeat domain 23)
- TGIF1 (TGFB induced factor homeobox 1)
- FSTL1 (follistatin like 1)
- LAMC1 (laminin subunit gamma 1)
- EVC (EvC ciliary complex subunit 1)
- YAP1 (Yes1 associated transcriptional regulator)
- NEDD1 (NEDD1 gamma-tubulin ring complex targeting factor)
- CTNNA1 (catenin alpha 1)
- SYDE1 (synapse defective Rho GTPase activating protein 1)
- SH3PXD2B (SH3 and PX domains 2B)
- PDIA4 (protein disulfide isomerase family A member 4)
- TRIM16 (tripartite motif containing 16)
- PALLD (palladin, cytoskeletal associated protein)
- CCDC80 (coiled-coil domain containing 80)
- DAG1 (dystroglycan 1)
- POGLUT3 (protein O-glucosyltransferase 3)
- COL6A2 (collagen type VI alpha 2 chain)
- CALU (calumenin)
- VIM (vimentin)
- AJUBA (ajuba LIM protein)
- LOC101927389 (uncharacterized LOC101927389)
- WWTR1 (WW domain containing transcription regulator 1)
- TRAM2 (translocation associated membrane protein 2)
- PAICS (phosphoribosylaminoimidazole carboxylase and phosphoribosylaminoimidazolesuccinocarboxamide synthase)
- GCN1 (GCN1 activator of EIF2AK4)
- RAI14 (retinoic acid induced 14)
- PARP4 (poly(ADP-ribose) polymerase family member 4)
- EPHB4 (EPH receptor B4)
- SLC35D1 (solute carrier family 35 member D1)
- IQGAP1 (IQ motif containing GTPase activating protein 1)
- NOTCH2 (notch receptor 2)
- VANGL1 (VANGL planar cell polarity protein 1)
- YES1 (YES proto-oncogene 1, Src family tyrosine kinase)
- PHLDA1 (pleckstrin homology like domain family A member 1)
- VCL (vinculin)
